Organism: Homo sapiens
Source: Harmonizome dataset GO Cellular Component Annotations 2023
Set type: cellular component
Association: gene-cellular component associations from curated gene annotations
Measurement: association by literature curation

Genes (160):
ACE2, ADRB2, ANXA3, AP2A1, AP2A2, AP2B1, AP2M1, AP2S1, APOB, APOE, AREG, ATG12, ATG5, ATP6V0A1, ATP6V0A2, ATP6V0A4, ATP6V0B, ATP6V0C, ATP6V0D1, ATP6V0D2, ATP6V0E1, ATP6V0E2, ATP7A, AVP, AVPR2,
B2M, BTC, CACNG2, CACNG3, CACNG4, CACNG8, CALR, CAMK2A, CAMK2B, CAMK2D, CAMK2G, CAV1, CD163, CD207, CD36, CD3D, CD3G, CD4, CD74, CD9, CFTR, CHRM2, CLEC4E, CLTC, COLEC12,
CSF3R, CYBA, CYBB, DLG4, DMBT1, DNM2, EGF, EGFR, ENTPD7, EPGN, EREG, F3, FCGR1A, FCGR1BP, FZD2, FZD4, FZD5, GNAO1, GPR161, GRIA1, GRIA2, GRIA3, GRIA4, HBEGF, HFE,
HLA-A, HLA-B, HLA-C, HLA-DPA1, HLA-DQA1, HLA-DQA2, HLA-DQB2, HLA-DRA, HLA-DRB1, HLA-DRB3, HLA-DRB4, HLA-DRB5, HLA-E, HLA-F, HLA-G, HVCN1, IGF2R, IL7R, KIAA0319, LDLR, LDLRAP1, LRP1, LRP2, LYN, M6PR,
MARCO, MDM2, MSR1, NOS3, NOSTRIN, PICK1, PIK3C3, PIK3R4, PIKFYVE, PIP4P1, PIP4P2, PTCH1, RAB35, RAB5A, RAB7A, RAC2, ROR2, RPS27A, SCARB1, SCARB2, SCARF1, SEC22B, SH3GL2, SLC11A1, SLC18A3,
SLC2A8, SMO, SNAP23, STAB1, STAB2, STX4, SYT1, SYT2, SYT9, TAP1, TAP2, TAPBP, TCIRG1, TFRC, TGFA, TGOLN2, TYRP1, UBA52, UBB, VAMP2, VAMP3, VAMP4, VAMP7, VAMP8, WASL,
WLS, WNT1, WNT3, WNT3A, WNT4, WNT5A, WNT5B, WNT6, WNT7A, WNT7B

Gene list: endocytic vesicle membrane
The lipid bilayer surrounding an endocytic vesicle. (Gene Ontology, GO_0030666)
Link: http://amigo.geneontology.org/amigo/term/GO:0030666
